Organism: Homo sapiens
Source: Enrichr library Jensen TISSUES
Set type: genes or proteins expressed in a tissue or cell type
Resource: http://tissues.jensenlab.org/

Genes (78):
ABCB1, ABCB5, ABCG2, ABL1, AKT1, ALCAM, ALDH1A1, ALDH1A3, ARHGEF1, BMI1, CCND1, CD34, CD38, CD44, CDH1, CDH2, CDKN2A, CTD-2131I18, CTNNB1, CXCL12, CXCR4, DCLK1, DNAJB8, EGF, EGFR,
EPCAM, ERBB2, EZH2, GLI1, GLI2, HRAS, HSA-MIR-200C-3P, HSA-MIR-34A-5P, HSA-MIR-520C-5P, HSA-MIR-589-5P, IL3RA, ITGA6, ITGB1, JAG1, KIT, KLF4, KRAS, LGR5, LIN28A, LIN28B, MELK, MET, MGMT, MIR7-3HG, MSI1,
MTOR, MYC, NANOG, NES, NGFR, NOTCH1, NOTCH4, POU5F1, PROM1, PTCH1, PTEN, SALL4, SHH, SNAI1, SNAI2, SOX2, SRY, STAT3, SUZ12, TCF4, TGFB1, THY1, TP53, TWIST1, USP22,
VEGFA, WNT1, ZEB1

Set: Cancer_stem_cell
